Curated Gene Ontology annotations of one organism
Evidence codes: IDA direct assay

branched-chain amino acid biosynthetic process (biological process, GO:0009082)
- kdcA (Alpha-keto-acid decarboxylase): involved in, IDA PMID:17028071

branched-chain-2-oxoacid decarboxylase activity (molecular function, GO:0047433)
- kdcA: enables, IDA PMID:17028071

peptidoglycan N-acetylglucosaminidase activity (molecular function, GO:0061784)
- acmB (Peptidase C51 domain-containing protein): enables, IDA PMID:12634338

Organism: Lactococcus lactis
